GO term: squalene synthase [NAD(P)H] activity
Species: Macaca mulatta
Database: Gene Ontology annotations
Description: Catalysis of the reaction: 2 (2E,6E)-farnesyl diphosphate + H+ + NAD(P)H = 2 diphosphate + NAD(P)+ + squalene.
Identifier: GO:0051996
Synonyms: presqualene synthase activity; presqualene-diphosphate synthase activity; squalene synthase activity
Parent terms: is a prenyltransferase activity
Aspect: molecular function
Evidence codes: IBA biological aspect of ancestor; IEA electronic annotation

Genes annotated directly (1):
- FDFT1 (farnesyl-diphosphate farnesyltransferase 1): enables, IEA; IBA
